Structure: facial bone
Species: Mus musculus
Database: Alliance of Genome Resources curated wild-type expression
Identifier: EMAPA:19019
Parent terms: is a viscerocranium bone; part of viscerocranium
Aspect: anatomical structure

Genes expressed here (13):
- Sts (steroid sulfatase): (TS24, RNA in situ) PMID:9348204
- Rspo1 (R-spondin 1): (TS25, RNA in situ) PMID:17035101
- Ano3 (anoctamin 3): (TS26, RNA in situ) PMID:19059364
- Enpp2 (ectonucleotide pyrophosphatase/phosphodiesterase 2): (TS24, RNA in situ) PMID:10473125
- Tcf7 (transcription factor 7, T cell specific): (TS24, RNA in situ) PMID:15226823
- Ano10 (anoctamin 10): (TS26, RNA in situ) PMID:19059364
- Ano6 (anoctamin 6): (TS24, RNA in situ) PMID:22936354; (TS26, RNA in situ) PMID:19059364
- Rspo2 (R-spondin 2): (TS25, RNA in situ) PMID:17035101
- Rspo3 (R-spondin 3): (TS25, RNA in situ) PMID:17035101
- Ano1 (anoctamin 1, calcium activated chloride channel): (TS26, RNA in situ) PMID:19059364
- Rspo4 (R-spondin 4): (TS25, RNA in situ) PMID:17035101
- Skil (SKI-like proto-oncogene): (TS24, RNA in situ) PMID:15226823
- Ano8 (anoctamin 8): (TS26, RNA in situ) PMID:19059364
